negative regulation of cell cycle G1/S phase transition
Caenorhabditis elegans, Gene Ontology annotations

Any signaling pathway that decreases or inhibits the activity of a cell cycle cyclin-dependent protein kinase to modulate the switch from G1 phase to S phase of the cell cycle.

Identifier: GO:1902807
Synonyms: down regulation of cell cycle G1/S phase transition; down-regulation of cell cycle G1/S phase transition; downregulation of cell cycle G1/S phase transition
Parent terms: is a negative regulation of cell cycle phase transition; is a regulation of cell cycle G1/S phase transition
Regulates: negatively regulates cell cycle G1/S phase transition
Child terms with annotated genes: negative regulation of G1/S transition of mitotic cell cycle (4)
Aspect: biological process
Evidence codes: IGI genetic interaction; IMP mutant phenotype

Genes annotated directly (3):
- phg-1 (Growth arrest-specific protein 1 homolog): involved in, IMP PMID:11955608
- lin-35 (Retinoblastoma-like protein homolog lin-35): involved in, IGI with cyd-1 (occurs in intestinal cell; happens during nematode larval development) PMID:11684669
- cdc-14 (Tyrosine-protein phosphatase cdc-14): involved in, IMP PMID:21723944

Further genes annotated to more specific terms (3):
cki-1 dpl-1 nhr-67
